Organism: Caenorhabditis elegans
Source: WormEnrichr library GO Biological Process AutoRIF
Set type: genes linked to the term through PubMed papers that mention both

Genes (154):
ced-9, cln-3.2, exoc-8, lov-1, lem-2, klp-6, exos-4.1, unc-13, gana-1, unc-116, smu-1, cps-6, mes-1, vps-33.1, drp-1, rnf-121, agef-1, der-2, ogt-1, ida-1, chch-3, ced-10, nsf-1, unc-31, par-6,
rme-6, rme-1, num-1, cav-1, lrp-1, lin-35, rho-1, unc-75, cdk-1, sep-1, snap-29, spe-27, ykt-6, toca-1, ced-4, lst-4, spe-41, nhx-2, rab-14, tbc-2, ced-6, dpy-23, slc-25A37, unc-108, toca-2,
pbo-1, rab-7, gcy-12, rab-6.1, spe-46, daf-2, inx-8, unc-83, unc-68, unc-10, sec-8, cup-5, lgg-1, ral-1, klc-2, unc-57, unc-64, snt-1, mrp-4, sng-1, tomm-7, hpo-30, mca-3, pat-3, unc-84,
tin-10, moma-1, ehs-1, nhx-4, pbo-4, sun-1, daf-4, wah-1, nhx-1, fath-1, F35A5.8, eat-3, vps-34, anc-1, cnx-1, dma-1, ddp-1, cln-3.3, spe-38, pept-1, wve-1, oxi-1, immt-1, egl-4, spp-10,
egl-1, bec-1, snx-3, unc-52, emb-27, rab-3, cdc-42, ced-3, glh-1, mev-1, itsn-1, fzo-1, daf-22, unc-41, mec-8, tin-9.1, mec-2, daf-16, snx-6, exc-4, atfs-1, rab-5, rme-2, cnb-1, unc-51,
inx-10, lig-4, unc-18, eff-1, rab-10, ced-1, snx-1, sand-1, syx-4, dyn-1, crt-1, B0280.11, C27B7.7, exp-1, spe-9, sad-1, cln-3.1, rme-8, par-5, rnf-1, zyg-12, rabx-5, mec-4, unc-26, vps-33.2,
tgn-38, pkc-3, itr-1, misc-1

Gene set: organelle membrane fusion (GO:0090174)
